Gene list: Metrorrhagia
Species: Homo sapiens
Database: Harmonizome dataset CTD Gene-Disease Associations
Description: Bleeding at irregular intervals. (Human Phenotype Ontology, HP_0100608)
Link: http://ctdbase.org/detail.go?type=disease&acc=MESH:D008796
Set type: disease
Association: gene-disease associations by manual literature curation
Measurement: association by literature curation

Genes (8):
- PROC (protein C, inactivator of coagulation factors Va and VIIIa)
- SERPINC1 (serpin family C member 1)
- PTGER2 (prostaglandin E receptor 2)
- PROS1 (protein S)
- PLAT (plasminogen activator, tissue type)
- F10 (coagulation factor X)
- PLG (plasminogen)
- LHB (luteinizing hormone subunit beta)
